Term: primary hyperoxaluria
Species: Homo sapiens
Database: DISEASES (Jensen lab), knowledge channel; confidence from 1 to 5
Description: A carbohydrate metabolic disorder characterized by impaired glyoxylate metabolism resulting in accumulation of oxalate throughout the body typically manifesting as kidney and bladder stones.
Identifier: DOID:2977
Synonyms: primary hyperoxalurias; primary oxalosis; primary oxaluria; primary oxalurias
Parent terms: is a carbohydrate metabolic disorder; is a Hyperoxaluria

Genes annotated directly (3):
- AGXT (alanine--glyoxylate aminotransferase): confidence 5, MedlinePlus
- GRHPR (glyoxylate and hydroxypyruvate reductase): confidence 5, MedlinePlus
- HOGA1 (4-hydroxy-2-oxoglutarate aldolase 1): confidence 5, MedlinePlus
